Organism: Homo sapiens
Source: miEAA, miRPathDB GO Molecular function mature

microRNAs (1):
hsa-miR-155-5p

microRNA set: cAMP-dependent protein kinase inhibitor activity
